Organism: Canis lupus familiaris
Source: Gene Ontology annotations
Aspect: biological process
Evidence codes: IBA biological aspect of ancestor; IEA electronic annotation

Genes annotated directly (3):
- CDC20 (cell division cycle 20): involved in, IEA
- CDC23 (cell division cycle 23): involved in, IEA
- PLK1 (polo like kinase 1): involved in, IEA

Genes annotated directly: involved in, IBA; IEA (4):
ANAPC11, ANAPC5, ANAPC7, CDC16

Further genes annotated to more specific terms (2):
MAD2L1BP SKA3

GO term: positive regulation of mitotic metaphase/anaphase transition
Any process that activates or increases the frequency, rate or extent of the cell cycle process in which a cell progresses from metaphase to anaphase during mitosis, triggered by the activation of the anaphase promoting complex by Cdc20/Sleepy homolog which results in the degradation of Securin.
Identifier: GO:0045842
Synonyms: up regulation of mitotic metaphase/anaphase transition; up-regulation of mitotic metaphase/anaphase transition; upregulation of mitotic metaphase/anaphase transition
Parent terms: is a regulation of mitotic metaphase/anaphase transition; is a positive regulation of mitotic nuclear division; is a positive regulation of mitotic sister chromatid separation; is a positive regulation of mitotic cell cycle phase transition; is a positive regulation of metaphase/anaphase transition of cell cycle
Regulates: positively regulates metaphase/anaphase transition of mitotic cell cycle
Child terms with annotated genes: negative regulation of mitotic spindle assembly checkpoint signaling (2)
